# MP_ABNORMAL_PRIMORDIAL_GERM_CELL_MIGRATION

Organism: Mus musculus
Source: MSigDB 2026.2.Mm, Mammalian Phenotype Ontology

any anomaly in the orderly movement of a primordial germ cell, a cell specialized to produce haploid gametes, from one site to another during development

Members (11):
Cxcl12, Cxcr4, Ddx4, Dennd1a, Foxc1, Kit, Kitl, Mad2l2, Prdm1, Ror2, Wnt5a

Exact source: MP:0002982
